microRNA set: Mon1-Ccz1 complex (GO:0035658)
Species: Homo sapiens
Database: miEAA, GO Annotations indirect mature

microRNAs (92):
- hsa-miR-150-5p
- hsa-miR-186-3p
- hsa-miR-4454
- hsa-miR-3664-5p
- hsa-miR-198
- hsa-miR-937-3p
- hsa-miR-648
- hsa-miR-216a-5p
- hsa-miR-3924
- hsa-miR-603
- hsa-miR-4668-3p
- hsa-miR-3912-5p
- hsa-miR-4667-3p
- hsa-miR-6760-5p
- hsa-miR-4633-5p
- hsa-miR-6878-3p
- hsa-miR-8485
- hsa-miR-3150a-5p
- hsa-miR-4757-5p
- hsa-miR-329-3p
- hsa-miR-190a-3p
- hsa-miR-525-5p
- hsa-miR-125a-5p
- hsa-miR-4319
- hsa-miR-4469
- hsa-miR-192-5p
- hsa-miR-4643
- hsa-miR-3660
- hsa-miR-3940-3p
- hsa-miR-569
- hsa-miR-6507-5p
- hsa-miR-8063
- hsa-miR-6515-5p
- hsa-miR-122b-5p
- hsa-miR-548at-5p
- hsa-miR-142-3p
- hsa-miR-345-3p
- hsa-miR-1470
- hsa-miR-3920
- hsa-miR-92b-5p
- hsa-miR-6888-3p
- hsa-miR-362-3p
- hsa-miR-6797-5p
- hsa-miR-18a-3p
- hsa-miR-4732-3p
- hsa-miR-129-5p
- hsa-miR-1178-3p
- hsa-miR-223-5p
- hsa-miR-215-5p
- hsa-miR-544a
- hsa-miR-2114-5p
- hsa-miR-6740-3p
- hsa-miR-3120-5p
- hsa-miR-1249-5p
- hsa-miR-1277-5p
- hsa-miR-6867-5p
- hsa-miR-1913
- hsa-miR-4789-3p
- hsa-miR-6885-3p
- hsa-miR-6794-3p
- hsa-miR-466
- hsa-miR-598-5p
- hsa-miR-8088
- hsa-miR-4443
- hsa-miR-532-5p
- hsa-miR-6738-3p
- hsa-miR-4727-5p
- hsa-miR-3941
- hsa-miR-5011-5p
- hsa-miR-5001-3p
- hsa-miR-32-3p
- hsa-miR-4526
- hsa-miR-4789-5p
- hsa-miR-6514-3p
- hsa-miR-670-5p
- hsa-miR-214-5p
- hsa-miR-502-5p
- hsa-miR-3161
- hsa-miR-6749-3p
- hsa-miR-125b-5p
- hsa-miR-4775
- hsa-miR-2053
- hsa-miR-6811-3p
- hsa-miR-93-3p
- hsa-miR-324-3p
- hsa-miR-6744-3p
- hsa-miR-520a-5p
- hsa-miR-5580-3p
- hsa-miR-3150b-5p
- hsa-miR-216b-5p
- hsa-miR-99a-5p
- hsa-miR-4639-3p
